Gene-disease associations from all sources, text mining included, DisGeNET
Organism: Homo sapiens
Each line gives the genes, then the name.

AGT, LIF, SI, SRI, MGAM -> Hypertensive heart failure
GRK2, CTF1, HIF1A, LEPR, ACE2 -> Hypertensive left ventricular hypertrophy
COL17A1, REN, RAPGEF5, ACE2 -> Hypertensive urgency
GUCY2D, SLC25A13 -> Hyperthreoninemia
GUCY2D -> Hyperthreoninuria
STS, GUSB, VKORC1 -> Hyperthyroidism secondary to amiodarone
HT -> Hyperthyroidism with Hashimoto disease
TSHR -> Hyperthyroidism, Familial Gestational
TSHR -> Hyperthyroidism, Nonautoimmune
DIO1, TTR, ALB, ADH5, ALDH1L1 -> Hyperthyroxinemia
OXT -> Hypertonia, Detrusor Muscle
OXT -> Hypertonia, Infantile
OXT -> Hypertonia, Neonatal
OXT -> Hypertonia, Sphincter
OXT -> Hypertonia, Transient
AQP2, AVPR2, SLC5A1 -> Hypertonic dehydration
TFAM -> Hypertransaminasaemia
ABCA5 -> Hypertrichosis Terminalis, Generalized, with or without Gingival Hyperplasia
KMT2A -> Hypertrichosis cubiti short stature
EFNA5 -> Hypertrichosis, universal
HPGD, SLCO2A1 -> Hypertrophic Osteoarthropathy, Primary, Autosomal Dominant
SLC26A2 -> Hypertrophic auricular cartilage
TRNL1 -> Hypertrophic cardiomyopathy and renal tubular disease due to mitochondrial DNA mutation
PTPN11, GLA, TPM1 -> Hypertrophic cardiomyopathy without obstruction
BMP4, GREM1, DKK1, ZNF423, ADIG -> Hypertrophic obesity
POLG, SURF1 -> Hypertrophic olivary degeneration
DPEP1, HPGD -> Hypertrophic osteoarthropathy
ADAM10 -> Hypertrophic rhinitis
AKT1, GATA6, KCNJ1, TLR4, PPP1R14A -> Hypertrophy of bladder
PLAGL1, AGPAT2, BSCL2, HYMAI -> Hypertrophy of labia
GNAQ -> Hypertrophy of lip
INSR, FZD6 -> Hypertrophy of nail
AKT1 -> Hypertrophy of skin of soles
RASA1 -> Hypertrophy of the lower limb
PIGN -> Hypertrophy of the urinary bladder
RASA1 -> Hypertrophy of upper limb
PHOX2A -> Hypertropia
SARS2 -> Hyperuricemia, pulmonary hypertension, renal failure, alkalosis syndrome
REN, UMOD -> Hyperuricemic Nephropathy, Familial Juvenile 2
ALDOB, HPRT1, PRPS1 -> Hyperuricosuria
